Transcription factor: MEIS2 (Meis homeobox 2)
Organism: Homo sapiens
Source: TFLink, small- and large-scale evidence (part 1 of 2)

Targets (6956):
A1BG, AAAS, AACS, AAGAB, AAK1, AAMDC, AAMP, AAR2, AARS1, AARSD1, AASDH, AATF, ABCA3, ABCA5, ABCA7, ABCB10, ABCB5, ABCB7, ABCB8, ABCB9, ABCC10, ABCC3, ABCC4, ABCC5, ABCD3,
ABCE1, ABCF1, ABCF2, ABCF3, ABHD1, ABHD10, ABHD13, ABHD14B, ABHD16A, ABHD17B, ABHD18, ABHD5, ABI2, ABITRAM, ABLIM2, ABR, ABRAXAS1, ABT1, ABTB2, ACAA2, ACAD10, ACAD9, ACADM, ACADS, ACADSB,
ACAN, ACAP3, ACAT1, ACAT2, ACBD3, ACBD4, ACBD6, ACD, ACER1, ACHE, ACKR1, ACKR2, ACLY, ACO2, ACOT13, ACOT7, ACOT8, ACOX1, ACOX2, ACP1, ACSF3, ACSL6, ACSM4, ACTA2, ACTB,
ACTL6A, ACTMAP, ACTN3, ACTN4, ACTR1A, ACTR1B, ACTR2, ACTR3, ACTR3C, ACTR8, ACVR1, ACVR2A, ACVRL1, ACY1, ACY3, ACYP1, ACYP2, ADAM10, ADAM15, ADAM17, ADAM19, ADAM33, ADAM8, ADAM9, ADAMTS3,
ADAMTS6, ADAP1, ADAR, ADARB1, ADAT1, ADAT2, ADAT3, ADCY10, ADCY3, ADCY7, ADCYAP1, ADD3, ADGRB2, ADGRB3, ADGRD1, ADGRD2, ADGRF2P, ADGRF3, ADGRG1, ADGRG3, ADGRG7, ADGRV1, ADIPOR2, ADISSP, ADK,
ADNP2, ADORA2A, ADRA1D, ADRM1, ADSL, ADSS2, ADTRP, AEBP2, AFF1, AFF4, AFG1L, AFG2A, AFG2B, AFG3L2, AFMID, AFTPH, AGAP3, AGBL3, AGBL5, AGFG2, AGGF1, AGO1, AGO2, AGO3, AGO4,
AGPAT1, AGPAT4, AGPAT5, AGPS, AGR2, AGTPBP1, AHCTF1, AHCYL1, AHCYL2, AHI1, AHSA1, AHSA2P, AIDA, AIFM1, AIG1, AIM2, AIP, AIRIM, AJUBA, AK1, AK2, AK5, AK9, AKAP1, AKAP17A,
AKAP3, AKAP7, AKAP8, AKAP8L, AKAP9, AKIP1, AKIRIN2, AKNA, AKR1B15, AKR1C1, AKR1D1, AKR7A2, AKT1S1, AKT2, AKT3, AKTIP, ALAD, ALAS1, ALDH16A1, ALDH1A2, ALDH1L1, ALDH2, ALDH4A1, ALDH6A1, ALDOA,
ALG11, ALG14, ALG2, ALG5, ALG6, ALG8, ALG9, ALKBH4, ALKBH5, ALKBH6, ALKBH7, ALKBH8, ALOX12, ALOXE3, ALPL, ALX4, ALYREF, AMACR, AMD1, AMN1, AMOTL1, AMPD2, AMPD3, AMZ2, ANAPC1,
ANAPC11, ANAPC13, ANAPC15, ANAPC2, ANAPC5, ANAPC7, ANGEL2, ANGPTL6, ANK2, ANK3, ANKHD1, ANKHD1-EIF4EBP3, ANKIB1, ANKRA2, ANKRD1, ANKRD11, ANKRD12, ANKRD13A, ANKRD13C, ANKRD13C-DT, ANKRD13D, ANKRD16, ANKRD23, ANKRD24, ANKRD26,
ANKRD28, ANKRD31, ANKRD33, ANKRD35, ANKRD36, ANKRD37, ANKRD39, ANKRD40, ANKRD45, ANKRD46, ANKRD50, ANKRD54, ANKRD62, ANKS1B, ANKZF1, ANLN, ANO10, ANO2, ANO6, ANO8, ANP32E, ANTXR1, ANTXR2, ANXA1, ANXA11,
ANXA2R, ANXA4, ANXA6, AOC3, AOPEP, AP1G1, AP1G2, AP1M1, AP1S1, AP1S2, AP2A1, AP2A2, AP2B1, AP2M1, AP3B1, AP3B2, AP3D1, AP3M1, AP3M2, AP3S2, AP4B1, AP4M1, AP4S1, AP5M1, AP5S1,
APAF1, APBA2, APBA3, APBB2, APBB3, APC, APEX1, APEX2, API5, APIP, APLF, APLNR, APMAP, APOC2, APOLD1, APOM, APOO, APOOL, APRT, APTX, AQP11, AQP2, AQP8, ARAF, ARAP1,
ARB2A, ARF1, ARF4, ARF6, ARFGAP3, ARFGEF2, ARFIP1, ARFIP2, ARFRP1, ARG1, ARHGAP1, ARHGAP18, ARHGAP19, ARHGAP21, ARHGAP23, ARHGAP25, ARHGAP28, ARHGAP33, ARHGAP4, ARHGAP40, ARHGAP42, ARHGAP6, ARHGDIA, ARHGDIB, ARHGEF1,
ARHGEF10, ARHGEF12, ARHGEF18, ARHGEF2, ARHGEF25, ARHGEF3, ARHGEF33, ARHGEF37, ARHGEF39, ARID1A, ARID1B, ARID2, ARID3A, ARID3B, ARID4A, ARID5A, ARID5B, ARIH1, ARIH2, ARK2C, ARL1, ARL13B, ARL14EP, ARL15, ARL16,
ARL2BP, ARL3, ARL4A, ARL5A, ARL5B, ARL6IP1, ARL6IP5, ARL8B, ARMC2, ARMC3, ARMC5, ARMC6, ARMC7, ARMC8, ARMCX2, ARMCX4, ARMCX6, ARMH2, ARMH4, ARNT, ARPC1A, ARPC2, ARPC5, ARRB2, ARRDC3,
ARRDC4, ARSH, ARSK, ART4, ARV1, ARVCF, ASAH2B, ASAP2, ASB1, ASB10, ASB14, ASB3, ASB6, ASB7, ASB8, ASCC1, ASCC3, ASDURF, ASF1A, ASF1B, ASIC1, ASIC3, ASIC4, ASL, ASMTL,
ASNS, ASNSD1, ASPM, ASPNAT, ASRGL1, ASTN2, ASXL2, ASZ1, ATAD1, ATAD2, ATAD2B, ATAD3A, ATAD3B, ATAD5, ATF1, ATF2, ATF3, ATF4, ATF5, ATF6, ATF6B, ATF7IP, ATG10, ATG14, ATG16L2,
ATG2A, ATG3, ATG4A, ATG4B, ATG4C, ATG4D, ATG5, ATG7, ATG9A, ATIC, ATL1, ATM, ATMIN, ATOSB, ATOX1, ATP11A, ATP13A1, ATP13A4, ATP1A1, ATP23, ATP2B1, ATP2B2, ATP2B4, ATP2C1, ATP5F1B,
ATP5F1C, ATP5F1D, ATP5F1E, ATP5MC1, ATP5MC2, ATP5MC3, ATP5ME, ATP5MK, ATP5PO, ATP6AP1, ATP6V0A1, ATP6V0C, ATP6V0D1, ATP6V0D2, ATP6V0E1, ATP6V0E2, ATP6V1A, ATP6V1B2, ATP6V1C1, ATP6V1D, ATP6V1F, ATP6V1G1, ATP7B, ATP8A2, ATP8B4,
ATP9B, ATPAF1, ATPAF2, ATPSCKMT, ATR, ATRN, ATXN2L, ATXN7, ATXN7L2, ATXN7L3B, AUH, AUNIP, AURKA, AUTS2, AVIL, AVPI1, AXDND1, AZI2, AZIN1, B2M, B3GALNT2, B3GALT1, B3GALT6, B3GNT4, B4GALT1,
B4GALT2, B4GALT5, B4GAT1, B9D1, B9D2, BABAM2, BACH2, BAD, BAG1, BAG2, BAG4, BAG6, BAHCC1, BAIAP2, BAMBI, BANP, BAP1, BARD1, BAX, BAZ1B, BAZ2A, BBIP1, BBS10, BBS12, BBS2,
BBS7, BBS9, BCAR1, BCAR3, BCAS2, BCAS3, BCAS4, BCAT1, BCAT2, BCCIP, BCDIN3D, BCKDHA, BCKDHB, BCL10, BCL2, BCL2A1, BCL2L1, BCL2L12, BCL2L2, BCL6, BCL7A, BCL7B, BCL7C, BCL9L, BCLAF1,
BCO2, BCR, BCS1L, BDH1, BEND6, BEST1, BEST4, BET1L, BFAR, BFSP1, BHLHE40, BICD1, BICD2, BICDL1, BICRAL, BIN1, BIRC2, BIRC6, BKGD, BLCAP, BLMH, BLOC1S2, BLOC1S3, BLOC1S4, BLOC1S5,
BLOC1S5-TXNDC5, BLOC1S6, BLTP1, BLTP2, BLVRA, BLVRB, BMAL2, BMF, BMI1, BMP1, BMP2K, BMPR2, BMS1, BNIP1, BNIP3, BNIP3L, BOD1, BOD1L1, BOP1, BORCS6, BORCS7, BORCS7-ASMT, BORCS8, BPGM, BPHL,
BPTF, BRAP, BRCA1, BRD10, BRD2, BRD3, BRD7, BRD8, BRF2, BRI3BP, BRICD5, BRK1, BRME1, BRMS1, BROX, BRSK1, BRWD3, BSDC1, BSG, BSN, BSPRY, BST1, BST2, BTBD19, BTBD2,
BTBD7, BTBD8, BTBD9, BTF3, BTG2, BTK, BTRC, BUB1, BUB3, BYSL, C10orf53, C11orf16, C11orf21, C11orf68, C11orf71, C12orf60, C14orf119, C14orf180, C15orf40, C15orf61, C16orf95, C18orf32, C18orf54, C19orf38, C19orf47,
C19orf48P, C19orf81, C1GALT1C1, C1orf116, C1orf122, C1orf159, C1orf232, C1orf35, C1orf50, C1orf74, C1QBP, C1QL4, C1QTNF6, C1RL, C20orf141, C21orf58, C22orf23, C22orf39, C22orf46P, C2CD2L, C2CD3, C2CD5, C2orf15, C2orf42, C2orf69,
C2orf76, C2orf81, C2orf92, C3AR1, C3orf38, C3orf52, C3orf86P, C4BPA, C4orf33, C4orf36, C4orf46, C5orf15, C5orf22, C5orf24, C5orf47, C6orf120, C6orf136, C6orf163, C6orf52, C6orf62, C8G, C8orf33, C8orf44, C8orf74, C8orf88,
C9, C9orf40, C9orf72, C9orf78, C9orf85, CA1, CA12, CA5B, CAB39, CAB39L, CABIN1, CABP4, CABYR, CACNA1A, CACNA2D4, CACUL1, CACYBP, CAGE1, CALCOCO1, CALHM4, CALHM6, CAMK2A, CAMK2N2, CAMK4, CAMKMT,
CAMSAP1, CAMSAP2, CAMTA2, CAND1, CANT1, CANX, CAP1, CAPN1, CAPN15, CAPN2, CAPN5, CAPN7, CAPN8, CAPNS1, CAPRIN2, CAPS2, CAPZA1, CAPZA2, CARD6, CARD8, CARF, CARHSP1, CARINH, CARM1, CARMIL3,
CARNMT1, CARS1, CARS2, CASC3, CASK, CASKIN2, CASP10, CASP2, CASP3, CASP6, CASS4, CAST, CASTOR2, CASTOR3P, CASZ1, CAT, CATSPERD, CATSPERG, CAVIN2, CAVIN4, CBFA2T2, CBFA2T3, CBFB, CBLB, CBLIF,
CBLL1, CBR1, CBR4, CBX1, CBX5, CBX6, CBX7, CBX8, CBY1, CC2D1A, CC2D1B, CCAR1, CCBE1, CCDC102B, CCDC106, CCDC107, CCDC12, CCDC120, CCDC124, CCDC125, CCDC126, CCDC127, CCDC13, CCDC138, CCDC146,
CCDC15, CCDC150, CCDC159, CCDC167, CCDC171, CCDC174, CCDC18, CCDC180, CCDC186, CCDC187, CCDC191, CCDC25, CCDC28B, CCDC3, CCDC32, CCDC40, CCDC43, CCDC50, CCDC59, CCDC60, CCDC61, CCDC63, CCDC69, CCDC7, CCDC70,
CCDC71L, CCDC74A, CCDC74B, CCDC8, CCDC80, CCDC82, CCDC85C, CCDC86, CCDC87, CCDC88A, CCDC91, CCDC92, CCDC93, CCDC97, CCHCR1, CCL24, CCL25, CCL26, CCL27, CCNA2, CCNB1, CCNB2, CCND1, CCND2, CCND3,
CCNE1, CCNE2, CCNG1, CCNG2, CCNI, CCNJL, CCNQ, CCNT2, CCP110, CCPG1, CCR1, CCR5, CCRL2, CCS, CCSER2, CCT2, CCT3, CCT5, CCT6A, CCT6B, CCT7, CCT8, CCZ1B, CD164, CD22,
CD274, CD28, CD2BP2, CD320, CD33, CD34, CD3E, CD44, CD47, CD53, CD55, CD59, CD63, CD69, CD70, CD80, CD8A, CD99L2, CDA, CDADC1, CDAN1, CDC20B, CDC23, CDC26, CDC27,
CDC34, CDC37, CDC40, CDC42, CDC42BPB, CDC42EP4, CDC42EP5, CDC42SE1, CDC50A, CDC5L, CDC6, CDC7, CDC73, CDCA2, CDCA3, CDCA5, CDCA8, CDH15, CDH3, CDHR1, CDIP1, CDK10, CDK13, CDK16, CDK18,
CDK19, CDK20, CDK2AP2, CDK4, CDK5, CDK5R1, CDK5RAP2, CDK6, CDK7, CDK9, CDKAL1, CDKL1, CDKL3, CDKN1A, CDKN1B, CDKN2AIP, CDKN2C, CDKN2D, CDNF, CDPF1, CDS1, CDS2, CDT1, CDV3, CDYL,
CEACAM5, CEACAM7, CEBPE, CEBPZOS, CECR2, CEL, CELF3, CELSR3, CEMP1, CENATAC, CENPBD1P, CENPC, CENPF, CENPH, CENPI, CENPK, CENPL, CENPO, CENPQ, CENPS, CENPS-CORT, CENPT, CENPU, CENPV, CENPW,
CEP104, CEP120, CEP126, CEP131, CEP135, CEP170, CEP19, CEP192, CEP20, CEP250, CEP295, CEP350, CEP43, CEP44, CEP57L1, CEP63, CEP70, CEP85, CEP85L, CEP95, CEPT1, CERCAM, CERK, CETN2, CFAP107,
CFAP119, CFAP141, CFAP184, CFAP20, CFAP206, CFAP20DC, CFAP210, CFAP221, CFAP263, CFAP299, CFAP36, CFAP410, CFAP418, CFAP45, CFAP52, CFAP54, CFAP61, CFAP68, CFAP97, CFAP97D1, CFAP99, CFB, CFDP1, CFH, CFLAR,
CGGBP1, CGRRF1, CHAC2, CHAF1A, CHAF1B, CHAMP1, CHCHD2, CHCHD3, CHCHD4, CHCHD5, CHCHD7, CHCT1, CHD1, CHD1L, CHD2, CHD7, CHD9, CHERP, CHIC2, CHKB, CHKB-CPT1B, CHLSN, CHM, CHMP1B, CHMP2A,
CHMP2B, CHMP3, CHMP5, CHMP7, CHORDC1, CHP1, CHPF, CHPF2, CHPT1, CHRAC1, CHRNB4, CHST12, CHST2, CHTF8, CHTOP, CIAO1, CIAO2A, CIAO3, CIB1, CIC, CIMAP3, CIMIP5, CIMIP6, CIP2A, CIPC,
CIRBP, CIRSR, CISD1, CISD2, CISD3, CISH, CIT, CITED1, CITED2, CITED4, CIZ1, CKAP2, CKAP2L, CKLF, CKLF-CMTM1, CKS1B, CKS2, CLASP1, CLASP2, CLCA1, CLCC1, CLCF1, CLCN2, CLCN3, CLCN5,
CLCN6, CLDN11, CLDN15, CLDN23, CLDN25, CLDN7, CLGN, CLIC1, CLIC2, CLIC4, CLK1, CLK4, CLMP, CLN5, CLN8, CLOCK, CLPB, CLPP, CLPTM1L, CLPX, CLSPN, CLSTN1, CLTA, CLTB, CLTC,
CLU, CLUL1, CLVS1, CMC1, CMPK1, CMTR1, CMTR2, CNBD2, CNBP, CNDP2, CNGA1, CNGA4, CNIH1, CNIH3, CNIH4, CNN3, CNNM3, CNOT1, CNOT10, CNOT11, CNOT12, CNOT2, CNOT3, CNOT4, CNOT6,
CNOT6L, CNOT7, CNOT9, CNP, CNPPD1, CNPY2, CNPY3, CNPY4, CNRIP1, CNST, CNTRL, CNTROB, COA5, COA6, COA7, COCH, COG1, COG3, COG4, COG5, COG6, COL13A1, COL7A1, COL9A2, COLEC11,
COLGALT2, COLQ, COMMD10, COMMD3, COMMD3-BMI1, COMMD6, COMMD7, COMMD8, COMMD9, COP1, COPA, COPB2, COPG1, COPS2, COPS3, COPS6, COPS7B, COPZ1, COQ10A, COQ10B, COQ2, COQ3, COQ4, COQ6, COQ7,
COQ8B, COQ9, CORO1A, CORO7, CORO7-PAM16, COX10, COX11, COX14, COX15, COX17, COX18, COX20, COX5A, COX5B, COX6A1, COX6B1, COX6C, COX7C, COX8A, COXFA4, COXFA4L2, CP, CPA2, CPAP, CPE,
CPEB1, CPEB2, CPEB4, CPED1, CPLANE2, CPNE1, CPNE2, CPNE5, CPOX, CPQ, CPSF1, CPSF2, CPSF3, CPSF4, CPSF4L, CPSF7, CPT1A, CPT1C, CPTP, CR1L, CRADD, CRAMP1, CRAT, CRB3, CREB1,
CREB3L1, CREB3L2, CREB3L3, CREB3L4, CREB5, CREBRF, CREG1, CRELD2, CREM, CRHR2, CRIM1, CRIP1, CRIPAK, CRIPT, CRK, CRKL, CRLF3, CRLS1, CROT, CRPPA, CRTC1, CRTC2, CRTC3, CRY1, CRY2,
CRYGN, CRYL1, CRYM, CRYZL1, CS, CSAD, CSDE1, CSE1L, CSF2, CSF3, CSGALNACT2, CSK, CSMD1, CSNK1A1, CSNK2B, CSPP1, CSRNP1, CSRP2, CSTF1, CSTPP1, CT55, CTBP1, CTCF, CTDNEP1, CTDP1,
CTDSP1, CTF1, CTH, CTNNA2, CTNNA3, CTNNAL1, CTNNBIP1, CTNNBL1, CTNND1, CTNS, CTPS1, CTR9, CTSC, CTSD, CTTNBP2, CTU1, CTU2, CTXN1, CUL1, CUL2, CUL3, CUL7, CUL9, CUTA, CUTC,
CWC27, CXCL10, CXCL13, CXCL16, CXCL2, CXCL3, CXCL8, CXorf38, CXorf58, CXorf65, CYB561A3, CYB5A, CYB5B, CYB5D1, CYB5D2, CYB5R4, CYB5R5, CYBA, CYCS, CYLD, CYP11A1, CYP17A1, CYP20A1, CYP26A1, CYP2R1,
CYP2U1, CYP3A43, CYP3A5, CYRIB, CYSRT1, CYTH2, CYTH3, CZIB, D2HGDH, DAAM1, DAB1, DACT3, DAD1, DAG1, DAGLB, DAND5, DAO, DAP, DAP3, DAPK1, DAPK3, DAPP1, DAZAP1, DBF4, DBI,
DBNL, DBT, DCAF1, DCAF10, DCAF11, DCAF12, DCAF15, DCAF16, DCAF17, DCAF4, DCAF5, DCAF6, DCAF7, DCAF8, DCLRE1A, DCLRE1B, DCLRE1C, DCP1A, DCP1B, DCP2, DCPH1, DCSTAMP, DCTD, DCTN1, DCTN2,
DCTN3, DCTN4, DCTN5, DCTPP1, DCUN1D1, DCUN1D2, DCUN1D5, DCXR, DDB1, DDHD1, DDI2, DDIT3, DDIT4, DDR2, DDRGK1, DDX10, DDX11, DDX18, DDX19B, DDX21, DDX25, DDX27, DDX39A, DDX3X, DDX5,
DDX51, DDX52, DDX59, DECR2, DEDD, DEDD2, DEF6, DEFB121, DEFB132, DEK, DENND1B, DENND2A, DENND2B, DENND3, DENND4A, DENND4C, DENND5A, DENND5B, DENND6A, DENND6B, DENR, DEPDC1, DEPDC4, DEPDC5, DEPP1,
DERL1, DERPC, DESI1, DFFB, DGAT1, DGAT2, DGCR2, DGCR8, DGKG, DGKZ, DGLUCY, DGUOK, DHCR7, DHDDS, DHFR2, DHODH, DHRS11, DHRS13, DHRS3, DHRS7, DHRS7B, DHRSX, DHX15, DHX29, DHX34,
DHX36, DHX38, DHX8, DHX9, DIAPH1, DIAPH3, DIDO1, DIMT1, DIO1, DIP2A, DIPK1A, DIPK2A, DIS3L2, DISP2, DISP3, DKC1, DLD, DLEU1, DLG2, DLGAP4, DLGAP5, DLK2, DLL1, DLL3, DLL4,
DLST, DLX2, DLX4, DMAC2L, DMBX1, DMD, DMGDH, DMPK, DMTF1, DMXL1, DMXL2, DNA2, DNAAF1, DNAAF10, DNAAF11, DNAAF2, DNAAF3, DNAAF5, DNAAF6, DNAAF9, DNAH14, DNAI4, DNAI7, DNAJA2, DNAJA3,
DNAJB1, DNAJB11, DNAJB2, DNAJB4, DNAJB5, DNAJB6, DNAJB8, DNAJB9, DNAJC1, DNAJC11, DNAJC12, DNAJC16, DNAJC19, DNAJC21, DNAJC25, DNAJC25-GNG10, DNAJC27, DNAJC28, DNAJC3, DNAJC30, DNAJC4, DNAJC5, DNAJC7, DNAJC8, DNAJC9,
DNAL1, DNAL4, DNASE1, DNASE1L3, DNHD1, DNM1L, DNM2, DNM3, DNMT1, DNMT3B, DNPEP, DOCK11, DOCK4, DOCK7, DOCK8, DOCK9, DOHH, DONSON, DOP1A, DORIP1, DPAGT1, DPCD, DPF1, DPF2, DPF3,
DPH3, DPH5, DPH6, DPH7, DPP3, DPP8, DPP9, DPY19L4, DPY30, DPYSL2, DPYSL5, DQX1, DRAM1, DRAM2, DRAXIN, DRC10, DRC11L, DRC12, DRC3, DRC5, DRC9, DROSHA, DSC2, DSCR4, DSCR8,
DSE, DSN1, DST, DSTN, DTL, DTNBP1, DTWD1, DTWD2, DTX3, DTX3L, DTX4, DTYMK, DUS3L, DUSP1, DUSP10, DUSP11, DUSP13B, DUSP14, DUSP16, DUSP18, DUSP19, DUSP21, DUSP22, DUSP23, DUSP7,
DUXB, DVL2, DXO, DYNC1I1, DYNC1LI1, DYNC1LI2, DYNC2H1, DYNC2I1, DYNC2I2, DYNLL1, DYNLL2, DYNLRB1, DYNLRB2, DYNLT1, DYNLT2, DYNLT2B, DYNLT4, DYRK1A, DYRK1B, DYRK2, DYRK3, DYSF, DZIP3, E2F3, E2F4,
E2F6, E2F8, E4F1, EBAG9, EBF1, EBI3, ECE1, ECH1, ECM1, ECPAS, ECSIT, EDDM13, EDEM1, EDEM2, EDEM3, EDRF1, EEA1, EED, EEF1A1, EEF1AKMT1, EEF1D, EEF1E1, EEF1E1-BLOC1S5, EEF1G, EEF2,
EEIG2, EFCAB10, EFCAB11, EFCAB12, EFCAB14, EFCAB3, EFCAB5, EFCAB7, EFHB, EFHC1, EFHC2, EFHD2, EFL1, EFNA1, EFNA3, EFNA4, EFNB2, EGF, EGLN2, EGLN3, EGR2, EGR3, EHBP1, EHBP1L1, EHD1,
EHD4, EHF, EHMT1, EI24, EID1, EID2, EID2B, EIF1, EIF1AD, EIF1AX, EIF2A, EIF2AK1, EIF2AK3, EIF2B1, EIF2B2, EIF2B3, EIF2B4, EIF2D, EIF2S1, EIF2S2, EIF3A, EIF3D, EIF3E, EIF3H, EIF3I,
EIF3K, EIF4A2, EIF4B, EIF4E, EIF4E1B, EIF4E2, EIF4EBP2, EIF4EBP3, EIF4ENIF1, EIF4G1, EIF4G2, EIF4H, EIF5B, EIF6, EIPR1, ELAC2, ELAPOR2, ELAVL1, ELF1, ELF2, ELK1, ELK4, ELL, ELL2, ELMO1,
ELMOD3, ELOF1, ELOVL2, ELOVL5, ELOVL6, ELP1, ELP2, ELP5, ELP6, ELSPBP1, EMC10, EMC6, EMC7, EMD, EME1, EMG1, EMILIN1, EML2, EML3, EML4, EML6, EMP3, EMSY, EMX1, ENC1,
ENDOG, ENDOU, ENDOV, ENGASE, ENKD1, ENKUR, ENO1, ENO3, ENOPH1, ENOSF1, ENOX2, ENPP3, ENTPD4, ENTPD6, ENTPD7, EOLA1, EOLA2, EP400, EP400P1, EPB41, EPB41L1, EPB41L2, EPB41L4A, EPB42, EPC1,
EPC2, EPHA1, EPHA3, EPHB2, EPHB3, EPHB4, EPHX1, EPM2A, EPM2AIP1, EPOP, EPRS1, EPS15, EPS15L1, EPS8L1, ERAP1, ERAP2, ERBB2, ERCC1, ERCC2, ERCC5, ERCC6, ERCC6L, ERF, ERG28, ERGIC3,
ERH, ERI1, ERI3, ERICH1, ERLIN1, ERMARD, ERP29, ERRFI1, ERV3-1, ERVFRD-1, ERVK3-1, ESCO1, ESF1, ESPL1, ESPNL, ESR2, ESRP2, ESRRA, ESS2, ESYT1, ETFB, ETFBKMT, ETFDH, ETFRF1, ETNK1,
ETNPPL, ETS1, ETS2, ETV1, ETV3, ETV5, EVC, EVC2, EVI2A, EVI2B, EVI5, EVI5L, EVL, EVPL, EWSR1, EXD1, EXD2, EXD3, EXO1, EXOC3L1, EXOC3L4, EXOC4, EXOC5, EXOC8, EXOG,
EXOSC1, EXOSC10, EXOSC2, EXOSC3, EXOSC5, EXOSC6, EXOSC8, EXOSC9, EXPH5, EXT1, EXT2, EXTL2, EYA3, EZH1, EZH2, F2RL3, F8, FA2H, FAABTP, FAAH2, FAAP100, FADD, FADS1, FADS2, FAF1,
FAF2, FAH, FAHD1, FAHD2A, FAHD2B, FAM107A, FAM110A, FAM110B, FAM111A, FAM114A2, FAM117A, FAM120AOS, FAM120B, FAM124B, FAM131A, FAM133B, FAM13A, FAM161A, FAM161B, FAM162A, FAM162B, FAM174A, FAM174B, FAM178B, FAM182B,
FAM184A, FAM193A, FAM216A, FAM219A, FAM219B, FAM220A, FAM222B, FAM227A, FAM227B, FAM228B, FAM229B, FAM234B, FAM24B, FAM32A, FAM3A, FAM3C, FAM47E, FAM50A, FAM53C, FAM78A, FAM89A, FAM89B, FAM8A1, FAN1, FANCA,
FANCB, FANCC, FANCG, FANCI, FANCL, FANCM, FARP2, FARSA, FASN, FASTK, FASTKD1, FASTKD2, FASTKD4, FAU, FBH1, FBL, FBLN2, FBRS, FBXL14, FBXL15, FBXL17, FBXL19, FBXL5, FBXL8, FBXL9P,
FBXO11, FBXO15, FBXO17, FBXO21, FBXO25, FBXO30, FBXO31, FBXO32, FBXO33, FBXO34, FBXO36, FBXO38, FBXO4, FBXO42, FBXO45, FBXO46, FBXO48, FBXO5, FBXO7, FBXO8, FBXO9, FBXW11, FBXW5, FBXW7, FCGR2A,
FCHO2, FCHSD2, FCRLA, FCRLB, FDPS, FDXR, FEM1B, FER, FERRY3, FEZ1, FEZ2, FGD2, FGD6, FGF21, FGF5, FGF9, FGFR1OP2, FGFRL1, FGGY, FH, FHIP1B, FHL2, FHOD1, FIBP, FIG4,
FIGNL1, FILIP1, FILIP1L, FIP1L1, FIRRM, FIS1, FITM2, FJX1, FKBP14, FKBP15, FKBP1A, FKBP2, FKBP3, FKBP4, FKBP6, FKBP7, FKBP8, FKBPL, FKTN, FLCN, FLII, FLNC, FLOT1, FLOT2, FLT1,
FLT3LG, FLVCR1, FLVCR2, FLYWCH1, FLYWCH2, FMC1, FMNL2, FMNL3, FMO4, FMR1, FN1, FNBP1, FNBP1L, FNBP4, FNDC3B, FNDC4, FNDC8, FNIP1, FNTA, FOLR3, FOSB, FOSL1, FOXA1, FOXA3, FOXJ3,
FOXK2, FOXL1, FOXL2, FOXO3, FOXO4, FOXO6, FOXP1, FOXRED1, FOXRED2, FPGT, FPR1, FPR3, FREM1, FRMD4B, FRMD8, FRRS1, FRS2, FRY, FSAF1, FSBP, FSD1, FSD1L, FSTL4, FTH1, FTSJ1,
FUBP1, FUCA1, FUCA2, FUNDC1, FUNDC2, FURIN, FUT1, FUT5, FUT8, FUZ, FXN, FXR2, FYCO1, FYN, FYTTD1, FZD1, FZD3, FZD4, FZD9, FZR1, G0S2, G2E3, G3BP1, G3BP2, G6PC3,
GAA, GAB1, GAB2, GAB3, GABARAPL1, GABARAPL2, GABPB1, GABPB2, GAD1, GADD45A, GADD45B, GADD45GIP1, GAK, GAL3ST1, GAL3ST3, GAL3ST4, GALC, GALE, GALK2, GALM, GALNT1, GALNT11, GALNT12, GALNT2, GALNT4,
GALNT5, GALNT7, GALNT8, GALNTL5, GALP, GAMT, GAPDH, GAPVD1, GAREM1, GARIN1A, GARIN1B, GARIN5A, GARRE1, GART, GAS1, GAS2L3, GATA1, GATA2, GATA3, GATA4, GATA6, GATAD2A, GATD1, GATD3B, GATM,
GBA1, GBE1, GBF1, GBP2, GBP4, GBX1, GCAT, GCHFR, GCK, GCKR, GCLM, GCNT2, GCSAM, GCSAML, GCSH, GDE1, GDF15, GDF2, GDF3, GDF5, GDPD1, GDPD4, GDPD5, GEMIN2, GEMIN4,
GEMIN6, GEN1, GET1, GET4, GFER, GFM1, GFOD1, GFOD2, GFPT1, GFPT2, GFRA2, GFRA3, GFY, GGCT, GGH, GGT7, GHRH, GHRHR, GHRL, GID4, GID8, GIGYF2, GIMD1, GIN1, GINM1,
GINS2, GIPC2, GIPR, GIT2, GJA9, GJC2, GJC3, GK2, GK5, GKN1, GLA, GLB1, GLB1L3, GLCCI1, GLCE, GLE1, GLG1, GLI2, GLI3, GLIPR1L2, GLOD5, GLRX3, GLS, GLT8D1, GLT8D2,
GLYR1, GMCL1, GMDS, GMEB2, GMFB, GMFG, GMNN, GMPPA, GMPR, GMPS, GNA11, GNA12, GNA13, GNAI3, GNAO1, GNAS, GNB1, GNB1L, GNB4, GNG14, GNL1, GNL2, GNPAT, GNPDA1, GNPDA2,
GNPNAT1, GNPTAB, GNPTG, GNS, GOLGA1, GOLGA2, GOLGA4, GOLGA5, GOLGA7, GOLGA8A, GOLGA8B, GOLGB1, GOLIM4, GOLPH3, GOLPH3L, GOLT1A, GON4L, GON7, GOPC, GORAB, GORASP2, GOSR1, GOT1, GP6, GPAA1,
GPALPP1, GPANK1, GPAT4, GPATCH11, GPATCH2, GPATCH8, GPBP1, GPBP1L1, GPCPD1, GPHN, GPHRA, GPHRB, GPI, GPN3, GPNMB, GPR101, GPR108, GPR132, GPR137, GPR137C, GPR146, GPR148, GPR15, GPR152, GPR155,
GPR158, GPR161, GPR180, GPR183, GPR19, GPR21, GPR3, GPR32, GPR35, GPR85, GPRIN1, GPRIN2, GPSM1, GPSM2, GPSM3, GPT2, GPX4, GRAMD2B, GRAP2, GRB10, GRB2, GRB7, GREB1L, GREP1, GRHL3,
GRHPR, GRIK4, GRIN3B, GRK5, GRM4, GRPEL1, GRPEL2, GRSF1, GRWD1, GSDMD, GSDME, GSE1, GSK3A, GSK3B, GSKIP, GSR, GSTA4, GSTCD, GSTK1, GSTP1, GSTZ1, GTF2A1, GTF2A2, GTF2E2, GTF2F1,
GTF2F2, GTF2H3, GTF2I, GTF2IRD1, GTF3A, GTF3C1, GTPBP1, GTPBP10, GTPBP2, GTPBP3, GTPBP6, GTPBP8, GTSE1, GUCA1A, GUF1, GUK1, GUSB, GVQW3, GXYLT1, GYPA, GYPB, GYPE, GZF1, H1-0, H1-3,
H1-6, H2AC1, H2AC11, H2AC12, H2AC20, H2AC21, H2AC25, H2AC6, H2AC7, H2AP, H2AZ1, H2AZ2, H2BC1, H2BC11, H2BC15, H2BC21, H2BC4, H2BC5, H3-3A, H3C1, H4C1, H6PD, HABP2, HABP4, HACD2,
HACD3, HACL1, HACL2, HADH, HADHB, HAGH, HAND2, HAPSTR1, HARS2, HAS3, HASPIN, HAT1, HAUS3, HAUS6, HAUS8, HAVCR2, HAX1, HBD, HBE1, HBEGF, HBG2, HBP1, HBQ1, HBS1L, HCCS,
HCFC1, HCFC2, HDAC2, HDAC3, HDAC4, HDAC5, HDAC6, HDAC7, HDAC8, HDDC2, HDDC3, HDGF, HDGFL2, HDHD2, HDIP1, HDLBP, HEATR1, HEATR3, HEATR5A, HEATR5B, HEBP2, HECA, HECTD1, HECTD3, HECW1,
HECW2, HELB, HELQ, HELZ, HEMGN, HEMK2, HEPH, HERC1, HERC4, HERPUD1, HES1, HES4, HEXA, HEXD, HEXIM1, HEXIM2, HEY1, HEY2, HGS, HGSNAT, HHEX, HHIPL1, HIBADH, HIBCH, HIGD1A,
HILPDA, HINFP, HINT1, HINT3, HIP1, HIPK1, HIRA, HIRIP3, HIVEP3, HJURP, HJV, HK1, HK2, HLA-DMA, HLF, HLTF, HM13, HMBOX1, HMBS, HMG20A, HMG20B, HMGA1, HMGB2, HMGCR, HMGCS1,
HMGN1, HMGN2, HMGN4, HMGN5, HMGXB3, HMMR, HNF4A, HNRNPA0, HNRNPA1, HNRNPA3, HNRNPC, HNRNPD, HNRNPDL, HNRNPF, HNRNPH1, HNRNPH2, HNRNPH3, HNRNPK, HNRNPL, HNRNPLL, HNRNPM, HNRNPU, HNRNPUL2, HNRNPUL2-BSCL2, HOMER1,
HOMER2, HOMEZ, HOOK3, HOXA2, HOXA6, HOXB1, HOXB2, HOXB3, HOXB4, HOXB9, HOXC13, HOXC6, HOXC9, HP1BP3, HPD, HPF1, HPGD, HPN, HPS3, HPS6, HRAS, HRC, HS1BP3, HS2ST1, HS3ST3A1,
HS3ST3B1, HSCB, HSD11B1L, HSD17B10, HSD17B11, HSD17B12, HSD17B14, HSD17B4, HSD17B6, HSD17B7, HSDL1, HSDL2, HSF1, HSF2, HSP90AA1, HSP90AB1, HSP90B1, HSPA13, HSPA14, HSPA1A, HSPA1B, HSPA4, HSPA4L, HSPA5, HSPA8,
HSPA9, HSPB2, HSPB2-C11orf52, HSPB9, HSPBAP1, HSPBP1, HSPE1, HSPE1-MOB4, HTATIP2, HTD2, HTT, HUS1B, HYAL3, HYCC1, HYCC2, HYKK, HYLS1, IAPP, IBA57, IBTK, ICA1, ICAM4, ICE1, ICE2, ICMT,
ID1, ID2, ID3, IDE, IDH1, IDH3G, IDI1, IER2, IER3, IER5, IFI30, IFI35, IFI6, IFIT3, IFITM2, IFITM3, IFNAR1, IFNAR2, IFNGR1, IFRD1, IFT122, IFT140, IFT172, IFT20, IFT25,
IFT27, IFT46, IFT52, IFT54, IFT57, IFT70A, IFT74, IFT80, IGDCC3, IGDCC4, IGF1, IGF1R, IGF2BP3, IGLL1, IGLV2-33, IGLV2-8, IGLV3-12, IGLV3-32, IGLV6-57, IKBIP, IKBKB, IKZF3, IKZF4, IL10RA, IL11RA,
IL13RA1, IL15RA, IL17C, IL17RB, IL18, IL18BP, IL19, IL1A, IL1R1, IL1RN, IL20, IL22RA2, IL23A, IL23R, IL40, IL4I1, IL5, IL6ST, IL9R, ILF2, ILF3, ILK, ILKAP, ILRUN, IMMP2L,
IMMT, IMP4, IMPDH2, INAFM2, ING1, ING2, ING3, ING5, INIP, INO80, INO80C, INO80E, INPP4A, INPP5A, INPP5B, INPP5F, INPP5K, INPPL1, INSIG1, INSIG2, INTS10, INTS11, INTS13, INTS2, INTS3,
INTS5, INTS6, INTS6L, INTS7, INTS9, INTU, IP6K1, IP6K2, IPMK, IPO11, IPO13, IPO4, IPO9, IPPK, IQCB1, IQCC, IQCE, IQCN, IQGAP1, IQGAP2, IRF2BP2, IRF2BPL, IRF3, IRF7, IRGQ,
IRS2, IRX5, ISCA1, ISCA2, ISCU, ISG15, ISG20L2, ISOC1, ISOC2, ISX, ISY1, ISYNA1, ITCH, ITFG1, ITFG2, ITGA11, ITGA2B, ITGA5, ITGAE, ITGAM, ITGAX, ITGB1BP1, ITGB5, ITGB7, ITM2C,
ITPR1, ITPRIP, ITPRIPL1, ITSN1, IVNS1ABP, IWS1, IZUMO4, JADE2, JAM3, JAML, JARID2, JKAMP, JMJD1C, JMJD4, JMY, JOSD1, JPH4, JPT1, JPT2, JTB, JUNB, JUND, JUP, KANK1, KANSL1,
KANSL2, KANSL3, KANTR, KARS1, KASH5, KAT2A, KAT2B, KAT6B, KAT7, KATNA1, KATNAL1, KATNIP, KAZALD1, KAZN, KBTBD2, KBTBD3, KBTBD4, KBTBD8, KCNA6, KCNAB2, KCNB1, KCNC3, KCND1, KCNE5, KCNH2,
KCNJ5-AS1, KCNJ6, KCNK1, KCNK2, KCNK5, KCNMB3, KCNN4, KCNQ4, KCNRG, KCP, KCTD10, KCTD13, KCTD14, KCTD16, KCTD19, KCTD2, KCTD20, KCTD7, KCTD9, KDELR2, KDM1A, KDM1B, KDM2A, KDM2B, KDM3A,
KDM4A, KDM4B, KDM4C, KDM5B, KDM5C, KDM6A, KDM7A, KDM8, KDSR, KEAP1, KEL, KHDC4, KHDRBS1, KHDRBS3, KHSRP, KIAA0232, KIAA0513, KIAA0586, KIAA0930, KIAA1143, KIAA1328, KIAA1671, KIAA1958, KIAA2013, KICS2,
KIDINS220, KIF11, KIF13B, KIF15, KIF16B, KIF18A, KIF1B, KIF21A, KIF22, KIF23, KIF25, KIF2A, KIF2C, KIF3A, KIF3B, KIF4A, KIF5B, KIF6, KIF9, KIFAP3, KIFBP, KIFC1, KIFC2, KIFC3, KIN,
KISS1R, KITLG, KLF10, KLF13, KLF15, KLF2, KLF4, KLF5, KLF9, KLHDC1, KLHDC3, KLHDC8B, KLHL11, KLHL17, KLHL18, KLHL20, KLHL22, KLHL23, KLHL26, KLHL27, KLHL4, KLHL41, KLHL6, KLHL7, KLK12,
KLK2, KLK8, KLRK1, KMO, KMT2E, KMT5C, KNL1, KPNA1, KRABD4, KRAS, KRCC1, KREMEN1, KRI1, KRIT1, KRR1, KRT13, KRT19, KRT3, KRT77, KRT8, KRT9, KRTAP10-1, KRTAP10-10, KRTAP10-4, KRTAP10-5,
KRTAP10-6, KRTAP5-10, KRTCAP2, KRTCAP3, KXD1, KYAT3, KYNU, L3HYPDH, L3MBTL1, L3MBTL3, LAGE3, LAMB1, LAMB3, LAMB4, LAMP3, LAMTOR2, LAMTOR3, LAMTOR4, LANCL2, LAPTM4A, LAPTM4B, LARP1, LARP1B, LARP4B, LARP7,
LARS2, LAS1L, LATS1, LBX2, LCA5, LCA5L, LCMT2, LCN8, LCNL1, LCOR, LCORL, LCP1, LDB1, LDHA, LDLR, LDLRAD1, LDLRAP1, LEAP2, LECT2, LEF1, LEMD2, LENG1, LENG8, LEPR, LEPROT,
LETM1, LETM2, LFNG, LGALS3, LGR4, LGR5, LGR6, LHFPL2, LHPP, LHX6, LIAT1, LIG3, LIG4, LIMA1, LIMD1, LIMK1, LIMS1, LIN28B, LIN37, LIN52, LIN54, LIN7B, LINC03040, LINS1, LIPA,
LIPC, LIPH, LIPT2, LIX1L, LMAN1L, LMBR1L, LMBRD2, LMF1, LMF2, LMLN, LMO2, LMO4, LMOD1, LMTK2, LNPEP, LNPK, LOC112694756, LOC114841037, LOC402624, LOC730098, LONP1, LONP2, LOXL4, LPCAT2, LPCAT3,
LPCAT4, LPIN1, LPIN2, LPIN3, LPXN, LRBA, LRCH3, LRCH4, LRIF1, LRIG2, LRMDA, LRP1, LRP10, LRP2BP, LRP3, LRP6, LRPAP1, LRR1, LRRC14, LRRC17, LRRC20, LRRC24, LRRC27, LRRC31, LRRC36,
LRRC3C, LRRC41, LRRC42, LRRC46, LRRC47, LRRC56, LRRC58, LRRC59, LRRC61, LRRC63, LRRC7, LRRC71, LRRC8A, LRRC8B, LRRC8C, LRRFIP1, LRRIQ3, LRRN3, LRRN4, LRWD1, LSM1, LSM10, LSM11, LSM12, LSM14A,
LSM14B, LSM2, LSM3, LSM4, LSM5, LSM7, LSM8, LSMEM1, LSR, LSS, LST1, LTAP1, LTBP1, LTBP4, LTK, LTN1, LTO1, LUC7L, LUC7L2, LUZP1, LUZP6, LYAR, LYN, LYPLA1, LYPLA2,
LYPLAL1, LYRM1, LYRM9, LYSET, LYSMD1, LYSMD3, LYVE1, LYZL4, LZTR1, LZTS1, MACF1, MACIR, MACO1, MAD1L1, MAD2L1, MAD2L1BP, MAD2L2, MADCAM1, MADD, MAF, MAFA, MAFG, MAFK, MAGEB2, MAGEC1,
MAGED2, MAGEH1, MAGI1, MAGI3, MAGIX, MAGT1, MAJIN, MAML1, MAML3, MAMSTR, MAN1A1, MAN1A2, MAN1B1, MAN1C1, MAN2A1, MAN2A2, MANBA, MANF, MAP1A, MAP1B, MAP1LC3B, MAP1LC3B2, MAP2, MAP2K2, MAP2K3,
MAP2K7, MAP3K11, MAP3K12, MAP3K13, MAP3K14, MAP3K21, MAP3K3, MAP3K4, MAP3K5, MAP3K7CL, MAP4K1, MAP4K3, MAP7D1, MAP7D3, MAPDA, MAPK1, MAPK10, MAPK14, MAPK7, MAPK8, MAPK8IP3, MAPKAP1, MAPKAPK3, MAPKAPK5, MAPKBP1,
MAPRE3, MAPT, MARCHF2, MARCHF5, MARCHF6, MARCHF8, MARCHF9, MARCKSL1, MARF1, MARK2, MARK3, MARK4, MARS2, MAST2, MAST3, MAST4, MASTL, MATCAP1, MATCAP2, MATR3, MAVS, MAX, MAZ, MBD1, MBD2,
MBD3, MBD4, MBD5, MBD6, MBIP, MBLAC2, MBNL1, MBOAT1, MBOAT4, MBOAT7, MBTD1, MBTPS1, MCAT, MCCC1, MCCC2, MCEE, MCF2L2, MCIDAS, MCM2, MCM3AP, MCM4, MCM6, MCM7, MCM9, MCMBP,
MCOLN1, MCPH1, MCRIP1, MCRS1, MCTS1, MCU, MCUB, MDC1, MDH1, MDK, MDM2, MDP1, ME1, MEA1, MEAF6, MEAK7, MECOM, MECP2, MECR, MED11, MED14, MED15, MED18, MED20, MED24,
MED25, MED26, MED27, MED28, MED30, MED31, MED4, MED7, MED9, MEF2B, MEF2C, MEF2D, MEGF8, MEGF9, MEIG1, MEIOB, MEIOC, MEIOSIN, MEIS1, MEIS2, MEIS3, MELTF, MEMO1, MEN1, MEPCE,
MESD, MEST, METAP1, METAP1D, METTL13, METTL14, METTL15, METTL22, METTL23, METTL25, METTL25B, METTL27, METTL4, METTL5, METTL8, MEX3B, MEX3C, MFAP1, MFAP3, MFAP3L, MFGE8, MFN2, MFSD1, MFSD12, MFSD6,
MFSD8, MGA, MGAT1, MGAT3, MGAT5, MGAT5B, MGME1, MGRN1, MGST2, MGST3, MIA3, MIB1, MIB2, MICAL2, MICALL1, MICOS10, MICOS10-NBL1, MICU1, MICU3, MIDN, MIEF1, MIEF2, MIER1, MIGA2, MIIP,
MINAR1, MINDY1, MINDY2, MINDY3, MINK1, MIPOL1, MIS18A, MIS18BP1, MITD1, MITF, MIX23, MKKS, MKLN1, MKNK1, MKNK2, MKRN1, MKRN2, MKS1, MLEC, MLF1, MLH1, MLH3, MLST8, MLX, MLXIP,
MMADHC, MME, MMP11, MMRN2, MMS19, MMUT, MNAT1, MNT, MNX1, MOAP1, MOB3A, MOB3C, MOB4, MOCS2, MOGAT3, MOGS, MOK, MON1B, MORC3, MORF4L1, MORF4L2, MORN1, MORN5, MOSPD1, MOSPD2,
MOSPD3, MOV10L1, MPC1, MPC2, MPDU1, MPG, MPHOSPH10, MPHOSPH6, MPHOSPH8, MPHOSPH9, MPP2, MPPE1, MPRIP, MPZ, MPZL3, MRFAP1, MRFAP1L1, MRGBP, MRI1, MRM1, MRNIP, MROH1, MRPL10, MRPL12, MRPL14,
MRPL15, MRPL17, MRPL18, MRPL19, MRPL2, MRPL20, MRPL21, MRPL22, MRPL24, MRPL27, MRPL30, MRPL32, MRPL34, MRPL36, MRPL40, MRPL41, MRPL44, MRPL45, MRPL46, MRPL49, MRPL50, MRPL51, MRPL54, MRPL55, MRPL57,
MRPS10, MRPS11, MRPS12, MRPS16, MRPS18A, MRPS18B, MRPS18C, MRPS25, MRPS26, MRPS27, MRPS33, MRPS6, MRPS9, MRRF, MRS2, MRTFA, MRTFB, MS4A13, MS4A5, MS4A6E, MSANTD1, MSANTD2, MSANTD3, MSANTD4, MSH2
